Set: brachydactyly
Species: Homo sapiens
Database: Harmonizome dataset DISEASES Text-mining Gene-Disease Association Evidence Scores
Description: A bone development disease characterized by short fingers and toes. (Human Disease Ontology, DOID_0050581)
Set type: disease
Association: gene-disease associations from automated text-mining of biomedical literature
Measurement: association by text-mining

Genes (204):
ROR2, GDF5, GNAS, IHH, BMPR1B, HOXD13, BPNT2, HDAC4, NOG, CHSY1, FARP2, ADAMTSL2, COL2A1, PDE4D, TRPS1, COX16, PTH, PRKAR1A, ADAMTS10, GPC1, EXD2, HEMK1, CCNQ, PAPLN, CENPL,
ADAM21, SUSD6, FBN1, B3GLCT, SLC39A9, SNX13, KIAA0586, EPHA7, FGFR3, DCAF5, STK25, SLC8A3, DAZAP2, BMPR1A, STX16, FERD3L, WNT5A, CANT1, VANGL2, GALNT16, SYNJ2BP, EVX2, CHSY3, HOXA13, RAI1,
CHST3, KIF1A, KCNB2, EIF6, LTBP3, OFD1, CHD6, PTCH1, C3orf18, MAPKAPK3, SLURP1, STX5, D2HGDH, LTBP2, ALG6, TBX3, ADAMTS17, NR3C2, RORA, MSX2, PRKG2, COMP, SEMA3A, PRPS1L1, PTHLH,
WNT9A, LPCAT3, EXT1, WDR35, GPR35, TGM6, BMP2, ATRX, SMOC1, FLII, DNM3, BBS4, PASK, MATN3, SOSTDC1, FGD1, TNNT3, DOCK3, ADAMTS12, PAPSS2, PRLH, ERH, ADAMTS7, CACNA2D2, WNT2,
SRSF5, SHH, DLX1, JAG1, WNK4, ACTN1, CHD1, WNK1, RAB23, TRPV4, COL9A3, SOX9, GPC5, HDLBP, PDE3A, BMP3, ABCC9, ADCY2, CDON, REN, EVC2, STK39, FGFR2, ARSL, GHRH,
WNT1, LTBP1, PTER, CHRM1, COL9A1, PMP22, TWIST2, PGM3, ALX4, GML, PHF6, NOTCH2, NOTCH2NLA, GAS1, GNA15, HIP1, DIRAS3, COL9A2, HHIP, GNA11, SALL1, DLX5, SMAD4, ZIC2, ADAR,
PCNT, PDE4B, CNTLN, EVC, FHL1, TGFB1, PPOX, MACROH2A1, FZD1, BOC, KMT2B, DVL1, SYNE1, NRXN1, KCNJ8, FLNB, HOXA1, TBX5, EFNB1, COL11A1, NDN, NOTCH1, GLI1, ALAS2, SIX3,
SCNN1G, SFRP2, RUNX2, CHD7, JAG2, MARK2, AMELY, SNRPN, KCNJ2, RECQL4, BANF1, EXT2, FRZB, FGFR1, PITX1, NUP98, FBN2, CAPN10, PARK7, PDCD1, CD47, SULT2B1, RBPJ, CLEC3A, LMNA,
PADI4, SLC10A1, CLEC2B, ADO
